rhombomere development
Rattus norvegicus, Gene Ontology annotations

The process whose specific outcome is the progression of the rhombomere over time, from its formation to the mature structure. Rhombomeres are transverse segments of the developing rhombencephalon. Rhombomeres are lineage restricted, express different genes from one another, and adopt different developmental fates.

Identifier: GO:0021546
Parent terms: is a animal gross anatomical part developmental process; part of hindbrain development
Child terms with annotated genes: rhombomere 2 development (2); rhombomere 3 development (4); rhombomere 4 development (3); rhombomere 5 development (4); rhombomere 6 development (1); rhombomere morphogenesis (3)
Aspect: biological process
Evidence codes: ISO sequence orthology

Genes annotated directly (2):
- Hoxb1 (homeo box B1): acts upstream of or within, ISO
- Hoxb3 (homeo box B3): acts upstream of or within, ISO

Further genes annotated to more specific terms (7):
Egr2, Gbx2, Hoxa1, Hoxa2, Hoxb2, Mafb, Pax6
